Phenotype: elongated vegetative cell
Species: Schizosaccharomyces pombe
Database: PomBase single-locus phenotype annotations
Description: A cell phenotype in which a cell is longer, and has a greater length:diameter ratio, than normal in the vegetative growth phase of the life cycle.
Identifier: FYPO:0001122
Synonyms: long vegetative cell
Parent terms: is a elongated cell; is a increased vegetative cell length
Child terms with annotated genes: elongated multinucleate vegetative cell (73); elongated aseptate vegetative cell (91); inviable elongated vegetative cell (462); viable elongated vegetative cell (385); branched, elongated cell (80); elongated mononucleate vegetative cell (75); inviable swollen elongated vegetative cell (31); viable swollen elongated vegetative cell (12); inviable after spore germination, single or double cell division, elongated cell (15); swollen pear-shaped vegetative cell (7); elongated tetranucleate vegetative cell (15); elongated septated vegetative cell (150); elongated vegetative cell with oscillating nucleus (2); curved elongated vegetative cell (50); elongated vegetative cell with central constriction (4); swollen elongated cell with enlarged nucleus (10); elongated T-shaped vegetative cell (5)
Further genes annotated only to more specific terms: 742

Genes whose perturbation gives this phenotype (146):
- rdh54 (ATP-dependent DNA translocase Rdh54): rdh54delta (deletion, microscopy) PMID:23697806
- pof3 (F-box protein Pof3): pof3delta (deletion, microscopy) PMID:11809834; pof3delta (deletion, microscopy) PMID:20230746
- prp16 (ATP-dependent RNA helicase Prp16): prp16-1 (unknown, Not assayed or wild type, microscopy) PMID:9003295
- ccq1 (shelterin complex HEAT repeat subunit Ccq1): ccq1+ (wild_type, Knockdown, microscopy) PMID:20709788
- cnd2 (condensin complex non-SMC subunit Cnd2): cnd2-1 (amino_acid_mutation, Not assayed or wild type, microscopy) PMID:12000964
- srs2 (UvrD subfamily ATP-dependent DNA helicase): srs2delta (deletion, microscopy) PMID:23697806
- bis1 (splicing factor Bis1): bis1+ (wild_type, Overexpression, microscopy) PMID:11751918
- brc1 (BRCT domain protein Brc1): brc1delta (deletion, microscopy) PMID:15972456; brc1delta (deletion, microscopy) PMID:23697806
- nod1 (protein Nod1): nod1delta (deletion, microscopy) PMID:23349808
- bgs1 (primary septum and spore wall linear 1,3-beta-glucan synthase catalytic subunit Bgs1): cps1-12 (unknown, microscopy) PMID:9401022
- rum1 (CDK inhibitor Rum1): rum1-T58A (amino_acid_mutation, Not assayed or wild type, microscopy) PMID:9430640
- swi1 (replication fork protection complex subunit Swi1): swi1delta (deletion, microscopy) PMID:20967229
- shk2 (PAK-like kinase Shk2): pak2-delta(17-273) (partial_amino_acid_deletion, Not assayed or wild type, microscopy) PMID:11453249
- srk1 (MAPK-activated protein kinase Srk1): srk1+ (wild_type, Overexpression, cell growth assay) PMID:12589433
- vht1 (plasma membrane vitamin H transmembrane transporter Vht1): vht1delta (deletion, microscopy) PMID:23697806
- ppb1 (calcium-dependent serine/threonine protein phosphatase calcineurin catalytic subunit Ppb1): ppb1::ura4+ (disruption, Null, microscopy) PMID:7983142
- dad5 (DASH complex subunit Dad5): dad5delta (deletion, microscopy) PMID:23697806
- nda3 (beta-1 tubulin): nda3-KM311 (amino_acid_mutation, Not assayed or wild type, microscopy) PMID:6887244
- knd1 (cullin-associated NEDD8-dissociated protein 1): knd1delta (deletion, microscopy) PMID:23697806
- rhp6 (ubiquitin-conjugating enzyme E2 2): rhp6delta (deletion, microscopy) PMID:17363370
- exo70 (exocyst complex subunit Exo70): exo70delta (deletion, microscopy) PMID:25724972
- mtf1 (RNA polymerase-specificity factor Mtf1): mtf1+ (wild_type, Overexpression, microscopy) PMID:21138961
- myo52 (myosin type V): myo52+ (wild_type, Overexpression, microscopy) PMID:11112691
- rhp18 (postreplication repair E3 ubiquitin-protein ligase): rhp18delta (deletion, microscopy) PMID:23697806
- gsk3 (serine/threonine protein kinase Gsk3): gsk3delta (deletion, microscopy) PMID:28281664
- cdt2 (WD repeat protein Cdt2): cdt2delta (deletion, microscopy) PMID:12871901
- sum1 (translation initiation factor eIF3i): sum1+ (wild_type, Overexpression, microscopy) PMID:9560390
- rad52 (DNA recombination mediator Rad52 (previously Rad22)): rad52delta (deletion, microscopy) PMID:8290356
- plo1 (Polo kinase Plo1): plo1-ts19 (partial_amino_acid_deletion, Not assayed or wild type, microscopy) PMID:12815070
- mre11 (Mre11 nuclease): mre11delta (deletion, microscopy) PMID:9826747; rad32-1 (amino_acid_mutation, Not assayed or wild type, microscopy) PMID:9826747; mre11-H134N (amino_acid_mutation, Not assayed or wild type, cell growth assay) PMID:19211838; 2 more
- bgs4 (cell wall and secondary septum 1,6 branched 1,3-beta-glucan synthase catalytic subunit Bgs4): bgs4+ (wild_type, Overexpression, microscopy) PMID:15615781
- exo5 (mitochondrial single stranded DNA specific 5'-3' exodeoxyribonuclease Exo5.2;single-strand DNA-specific 5'-3' exodeoxyribonuclease Exo5): exo5-D207A (amino_acid_mutation, Overexpression, cell growth assay) PMID:31563844
- cul4 (CLRC complex subunit, cullin 4): cul4delta (deletion, microscopy) PMID:10880460
- ssb1 (DNA replication factor A subunit Ssb1): ssb1delta (deletion, microscopy) PMID:9111307
- ctp1 (CtIP family endonuclease): ctp1delta (deletion, microscopy) PMID:19211838
- cds1 (replication checkpoint kinase cds1): cds1+ (wild_type, Overexpression, microscopy) PMID:16618806; cds1-T328A (amino_acid_mutation, Overexpression, microscopy) PMID:16618806; cds1-T8A,T11A (amino_acid_mutation, Overexpression, microscopy) PMID:16618806
- slm9 (histone H3.3-H4 chaperone, HIR complex WD repeat subunit Hip2): slm9delta (deletion, microscopy) PMID:10835386
- cbf11 (DNA-binding transcription factor, CBF1/Su(H)/LAG-1 family Cbf11): cbf11delta (deletion, microscopy) PMID:26366556
- pka1 (cAMP-dependent protein kinase catalytic subunit Pka1): pka1+ (wild_type, Overexpression, microscopy) PMID:21869531; pka1+ (wild_type, Overexpression, microscopy) PMID:21879336; pka1+ (wild_type, Overexpression, microscopy) PMID:7828877
- rex1 (3'-5'- exoribonuclease Rex1): rex1delta (deletion, microscopy) PMID:23697806
- atf31 (DNA-binding transcription factor Atf31): atf31+ (wild_type, Overexpression, microscopy) PMID:17927811
- sec65 (RNA-binding signal recognition particle subunit Sec65): sec65delta (deletion, microscopy) PMID:23173672
- pek1 (MAP kinase kinase Pek1): pek1delta (deletion, microscopy) PMID:23697806; pek1delta (deletion, microscopy) PMID:10591634
- cwf11 (protein Cwf11): cwf11delta (deletion, microscopy) PMID:23697806
- pab1 (serine/threonine protein phosphatase PP2A regulatory subunit B-55 Pab1): pab1delta (deletion, microscopy) PMID:23173672
- htb1 (histone H2B Htb1): htb1-K119R (amino_acid_mutation, Not assayed or wild type, microscopy) PMID:17363370
- uba2 (SUMO E1-like activator enzyme Uba2): uba2delta (deletion, microscopy) PMID:23697806
- SPOM_SPBPB2B2.16C (MFS family membrane transporter): SPBPB2B2.16cdelta (deletion, microscopy) PMID:23697806
- hrq1 (RecQ type DNA helicase Hrq1): hrq1-HD (amino_acid_mutation, Not assayed or wild type, microscopy) PMID:22064477
- sum3 (translation initiation RNA helicase Sum3): sum3+ (wild_type, Overexpression, microscopy) PMID:9832516
- wbp4 (WW domain-binding protein 4): wbp4delta (deletion, microscopy) PMID:23697806
- ssu72 (RNA polymerase II CTD phosphatase Ssu72): ssu72delta (deletion, microscopy) PMID:23697806
- brl2 (histone H2B-K119 ubiquitin ligase complex (HULC) subunit, ubiquitin-protein ligase E3 Brl2): brl2delta (deletion, microscopy) PMID:17363370
- wee1 (protein kinase Wee1): wee1-4A (amino_acid_mutation, Not assayed or wild type, microscopy) PMID:31644361
- snf5 (SWI/SNF complex subunit Snf5): snf5+ (wild_type, Overexpression, microscopy) PMID:22624651
- nrm1 (protein nrm1): nrm1delta (deletion, microscopy) PMID:25533348
- csn1 (COP9/signalosome complex subunit Csn1): csn1delta (deletion, microscopy) PMID:11504566
- mkh1 (MEK kinase (MEKK) Mkh1): mkh1delta (deletion, microscopy) PMID:10591634
- swi10 (DNA repair endonuclease non-catalytic (ERCC1) subunit Swi10): swi10-154 (nucleotide_mutation, Not assayed or wild type, microscopy) PMID:1475195
- cbp1 (ARS-binding protein Cbp1): cbp1delta (deletion, microscopy) PMID:23697806
- mcb1 (mini-chromosome maintenance complex-binding protein mcb1): mcb1-S452P,S484P (amino_acid_mutation, Not assayed or wild type, microscopy) PMID:22036784; mcb1-S377P (amino_acid_mutation, Not assayed or wild type, microscopy) PMID:22036784; mcb1-S465P (amino_acid_mutation, Not assayed or wild type, microscopy) PMID:22036784
- sgf73 (SAGA complex deubiquitinating submodule subunit Sgf73): sgf73delta (deletion, microscopy) PMID:23173672
- cdc13 (G2/M B-type cyclin Cdc13): cdc13delta (deletion, microscopy) PMID:9436991; cdc13-117 (amino_acid_mutation, Not assayed or wild type, microscopy) PMID:958201
- SPOM_SPBC1289.14 (adducin): SPBC1289.14delta (deletion, microscopy) PMID:23697806
- uba3 (NEDD8-activating enzyme uba3): uba3delta (deletion, microscopy) PMID:10880460
- mcs4 (response regulator Mcs4): mcs4-13 (unknown, Not assayed or wild type, microscopy) PMID:2474475
- cbf12 (DNA-binding transcription factor, CBF1/Su(H)/LAG-1 family Cbf12): cbf12+ (wild_type, Overexpression, microscopy) PMID:26366556
- cnd1 (condensin complex non-SMC subunit Cnd1): cnd1-M951R (amino_acid_mutation, Not assayed or wild type, microscopy) PMID:25764183; cnd1-G984R (amino_acid_mutation, Not assayed or wild type, microscopy) PMID:25764183; cnd1-N914Y (amino_acid_mutation, Not assayed or wild type, microscopy) PMID:25764183
- hip1 (histone chaperone Hip1): hip1delta (deletion, microscopy) PMID:15121850
- pyp2 (protein tyrosine phosphatase Pyp2): pyp2+ (wild_type, Overexpression, microscopy) PMID:1448087; pyp2-C630S (amino_acid_mutation, Overexpression, microscopy) PMID:8649397
- brl1 (histone H2B-K119 ubiquitin ligase complex (HULC) subunit, ubiquitin-protein ligase E3 Brl1): brl1delta (deletion, microscopy) PMID:17363370
- mcm4 (MCM DNA helicase complex subunit Mcm4): mcm4+ (wild_type, Overexpression, microscopy) PMID:9383050
- ssp1 (calcium/calmodulin-dependent (CaMKK) protein kinase Ssp1): ssp1-404 (partial_amino_acid_deletion, Not assayed or wild type, microscopy) PMID:19371376; ssp1-412 (amino_acid_mutation, Not assayed or wild type, microscopy) PMID:19371376; ssp1-617 (partial_amino_acid_deletion, Not assayed or wild type, microscopy) PMID:19371376; 3 more
- luc7 (U1 snRNP-associated protein Luc7): luc7delta (deletion, microscopy) PMID:23697806
- pop1 (cullin 1 adaptor protein Pop1): pop1delta (deletion, microscopy) PMID:23697806
- pmt3 (small ubiquitin-like modifier pmt3): pmt3delta (deletion, microscopy) PMID:10567589
- pmk1 (MAP kinase Pmk1): pmk1delta (deletion, microscopy) PMID:10591634
- myo2 (myosin II heavy chain myo2): myo2-tail (partial_amino_acid_deletion, Overexpression, microscopy) PMID:15184401; myo2-Ct (partial_amino_acid_deletion, Not assayed or wild type, microscopy) PMID:15184401
- nak1 (PAK-like kinase Nak1): nak1-5A (amino_acid_mutation, Not assayed or wild type, microscopy) PMID:24972934
- spo4 (serine/threonine protein kinase (DDK family) Spo4): spo4delta (deletion, microscopy) PMID:31657618
- shf1 (histone H2B-K119 ubiquitin ligase complex (HULC) subunit Shf1): shf1delta (deletion, microscopy) PMID:17363370
- gar2 (nucleolin): gar2delta (deletion, microscopy) PMID:9211981
- sty1 (mitogen-activated protein kinase Sty1): spc1-M13 (unknown, Not assayed or wild type, microscopy) PMID:8649397
- ies6 (Ino80 complex subunit Les6): ies6delta (deletion, microscopy) PMID:23697806
- sds23 (protein sds23): sds23delta (deletion, microscopy) PMID:16819157; sds23delta (deletion, microscopy) PMID:31553675
- ini1 (RING finger-like protein Ini1): ini1delta (deletion, microscopy) PMID:14762117
- ubc12 (NEDD8-conjugating enzyme Ubc12): ubc12delta (deletion, microscopy) PMID:10880460
- rad31 (E1 ubiquitin-activating protein Rad31): rad31delta (deletion, microscopy) PMID:9092625
- cwf14 (regulator Swf14): cwf14-1 (disruption, Not assayed or wild type, Particle size and count assay) PMID:41227381
- top3 (DNA topoisomerase III): top3-134 (unknown, Not assayed or wild type, microscopy) PMID:15340008
- pom1 (DYRK family cell polarity protein kinase Pom1): pom1+ (wild_type, Overexpression, microscopy) PMID:22174761; pom1-6A (amino_acid_mutation, Not assayed or wild type, microscopy) PMID:21703453
- cmk1 (calcium/calmodulin-dependent protein kinase Cmk1): cmk1-T192D (amino_acid_mutation, Not assayed or wild type, cell growth assay) PMID:25081204
- ste20 (target of rapamycin complex 2 subunit ste20): ste20delta (deletion, microscopy) PMID:28281664
- dep1 (Rpd3L histone deacetylase complex subunit, Sds3-like family protein Dep1): dep1delta (deletion, microscopy) PMID:23697806
- fab1 (1-phosphatidylinositol-3-phosphate 5-kinase Fab1): fab1delta (deletion, microscopy) PMID:31657618
- nem1 (Nem1-Spo7 phosphatase complex catalytic subunit Nem1): nem1delta (deletion, microscopy) PMID:23697806
- hhp1 (serine/threonine protein kinase (CK1 family) Hhp1): hhp1delta (deletion, microscopy) PMID:23697806; hhp1delta (deletion, microscopy) PMID:39387272
- ect1 (ethanolamine-phosphate cytidylyltransferase): ect1delta (deletion, microscopy) PMID:23697806
- dss1 (proteasome regulatory particle lid subunit Dss1): dss1delta (deletion, microscopy) PMID:30355493; rpn15-deltahelix (partial_amino_acid_deletion, Not assayed or wild type, microscopy) PMID:30355493
- mcl1 (DNA polymerase alpha accessory factor Mcl1): mcl1+ (wild_type, Knockdown, microscopy) PMID:15643072
- nup184 (nucleoporin Nup184): nup184delta (deletion, microscopy) PMID:23697806
- cnd3 (condensin complex non-SMC subunit Cnd3): cnd3-S546R (amino_acid_mutation, Not assayed or wild type, microscopy) PMID:25764183; cnd3-C101R (amino_acid_mutation, Not assayed or wild type, microscopy) PMID:25764183; cnd3-D584G (amino_acid_mutation, Not assayed or wild type, microscopy) PMID:25764183
- pyp1 (protein tyrosine phosphatase Pyp1): pyp1+ (wild_type, Overexpression, microscopy) PMID:1448087
- bot1 (mitochondrial ribosomal protein subunit S45): bot1+ (wild_type, Overexpression, microscopy) PMID:18245278
- alp4 (gamma tubulin complex GCP2 subunit Alp4): alp4-1891 (unknown, Not assayed or wild type, microscopy) PMID:16611237
- cdc6 (DNA-directed DNA polymerase delta Cdc6): cdc6-23 (amino_acid_mutation, Not assayed or wild type, microscopy) PMID:9108295; cdc6-121 (unknown, Not assayed or wild type, microscopy) PMID:958201; cdc6-123 (unknown, Not assayed or wild type, microscopy) PMID:958201
- res2 (MBF transcription factor complex subunit Res2): mcs1-77 (unknown, Not assayed or wild type, microscopy) PMID:2474475
- mob1 (Sid2-Mob1 kinase complex regulatory subunit Mob1): mob1delta (deletion, microscopy) PMID:10769201
- ski3 (Ski complex TPR repeat subunit Ski3): ski3+ (wild_type, Overexpression, microscopy) PMID:22624651
- brr6 (nuclear envelope protein Brr6/Brl1): brr6delta (deletion, microscopy) PMID:17993570
- abp2 (ARS-binding protein Abp2): abp2delta (deletion, microscopy) PMID:9488484
- gem1 (ERMES complex GTPase subunit Gem1): gem1delta (deletion, microscopy) PMID:23697806
- nth1 (DNA endonuclease III): nth1delta (deletion, microscopy) PMID:23697806
- clp1 (Cdc14 family protein phosphatase Clp1): clp1-6A-b (amino_acid_mutation, Overexpression, microscopy) PMID:18951025; clp1+ (wild_type, Overexpression, microscopy) PMID:18951025; clp1+ (wild_type, Overexpression, microscopy) PMID:15911625
- wis1 (mitogen-activated protein kinase kinase Wis1): wis1-M395G (amino_acid_mutation, Not assayed or wild type, microscopy) PMID:37572670; wis1-M395A (amino_acid_mutation, Not assayed or wild type, microscopy) PMID:37572670
- cul3 (cullin 3): cul3delta (deletion, microscopy) PMID:23697806
- rep2 (transcriptional activator MBF subunit Rep2): rep2delta (deletion, microscopy) PMID:7588609
- mcm2 (MCM DNA helicase complex subunit Mcm2): nda1-KM376 (unknown, microscopy) PMID:6887244; nda1-KM49 (unknown, microscopy) PMID:6887244
- fkh2 (DNA-binding forkhead transcription factor Fkh2): fkh2delta (deletion, microscopy) PMID:23697806
- crb2 (DNA repair protein): crb2-S80A (amino_acid_mutation, Not assayed or wild type, microscopy) PMID:22792081; crb2-T73A (amino_acid_mutation, Not assayed or wild type, microscopy) PMID:22792081
- int6 (translation initiation factor): int6delta (deletion, microscopy) PMID:11071923
- rad55 (DNA recombination mediator, RecA family ATPase Rad55/Rhp55): rad55delta (deletion, microscopy) PMID:10430583
- alp31 (tubulin-specific chaperone cofactor A Alp31): alp31+ (wild_type, Overexpression, microscopy) PMID:10978278
- rad54 (DNA repair protein): rad54delta (deletion, microscopy) PMID:8834792
- uba42 (thiosulfate sulfurtransferase): uba42delta (deletion, microscopy) PMID:23697806
- drc1 (DNA replication preinitiation complex assembly protein): drc1-CD5A (amino_acid_mutation, Not assayed or wild type, microscopy) PMID:11937031
- rsc58 (RSC complex subunit Rsc58): rsc58delta (deletion, microscopy) PMID:18622392
- rga10 (Rho-type GTPase-activating protein): rga10-GAPinactive (unknown, Not assayed or wild type, microscopy) PMID:34006635
- tor1 (TORC2 serine/threonine protein kinase Tor1): tor1-L2045D (amino_acid_mutation, Not assayed or wild type, microscopy) PMID:22645648
- mad1 (mitotic spindle checkpoint protein Mad1): mad1delta (deletion, microscopy) PMID:23697806
- swi3 (replication fork protection complex subunit Swi3): swi3-E39 (amino_acid_mutation, Not assayed or wild type, microscopy) PMID:20967229; swi3-E40 (amino_acid_mutation, Not assayed or wild type, microscopy) PMID:20967229; swi3-NBT7 (amino_acid_mutation, Not assayed or wild type, microscopy) PMID:20967229; 2 more
- spd1 (ribonucleotide reductase (RNR) inhibitor): spd1+ (wild_type, Overexpression, microscopy) PMID:8887552
- yox1 (MBF complex corepressor Yox1): yox1delta (deletion, microscopy) PMID:25533348
- res1 (MBF transcription factor complex subunit Res1): res1+ (wild_type, Overexpression, microscopy) PMID:7739540
- cdc25 (protein tyrosine phosphatase Cdc25): cdc25delta (deletion, microscopy) PMID:3955656
- lcb2 (serine palmitoyltransferase Lcb2): lcb2delta (deletion, microscopy) PMID:23697806
- cdc18 (MCM loader): cdc18+ (wild_type, Overexpression, microscopy) PMID:10589835; cdc18+ (wild_type, Overexpression, microscopy) PMID:11937031; cdc18deltaCDK1-5 (amino_acid_mutation, Not assayed or wild type, microscopy) PMID:9353247
- qcr9 (ubiquinol--cytochrome-c reductase subunit 9): qcr9delta (deletion, microscopy) PMID:31657618
- sin1 (MAP kinase-interacting protein Sin1): sin1delta (deletion, microscopy) PMID:28281664
- sck2 (serine/threonine protein kinase S6K family Sck2): sck2+ (wild_type, Overexpression, microscopy) PMID:26776736
- red1 (protein Red1): red1-H637I (amino_acid_mutation, Not assayed or wild type, microscopy) PMID:21317872
- rqh1 (RecQ type DNA helicase Rqh1): rqh1delta (deletion, microscopy) PMID:23697806
- rtn1 (reticulon Rtn1): rtn1delta (deletion, microscopy) PMID:23697806
- apc10 (anaphase-promoting complex substrate recognition subunit Apc10): apc10+ (wild_type, Overexpression, microscopy) PMID:9736616
- but2 (But2 family protein But2): but2+ (wild_type, Overexpression, microscopy) PMID:14623327
- taz1 (telomere length regulator): taz1delta (deletion, microscopy) PMID:20709788
